Set: neutrophil degranulation
Species: Homo sapiens
Database: Harmonizome dataset GO Biological Process Annotations 2015
Description: The regulated exocytosis of secretory granules containing preformed mediators such as proteases, lipases, and inflammatory mediators by a neutrophil. (Gene Ontology, GO_0043312)
Link: http://amigo.geneontology.org/amigo/term/GO:0043312
Set type: biological process

Genes (8):
- STXBP2 (syntaxin binding protein 2)
- STX11 (syntaxin 11)
- VAMP2 (vesicle associated membrane protein 2)
- VAMP7 (vesicle associated membrane protein 7)
- STXBP3 (syntaxin binding protein 3)
- ANXA3 (annexin A3)
- VAMP8 (vesicle associated membrane protein 8)
- MYO1F (myosin IF)
